GO term: negative regulation of intracellular transport of viral material
Species: Macaca mulatta
Database: Gene Ontology annotations
Description: Any process that stops, prevents or reduces the frequency, rate or extent of intracellular transport of viral material.
Identifier: GO:1901253
Synonyms: down regulation of egress of virus within host cell; down regulation of movement of virus within host cell; down regulation of viral egress; down-regulation of egress of virus within host cell; down-regulation of movement of virus within host cell; down-regulation of viral egress
Parent terms: is a regulation of intracellular transport of viral material; is a negative regulation of viral life cycle
Regulates: negatively regulates intracellular transport of virus
Aspect: biological process
Evidence codes: IEA electronic annotation

Genes annotated directly (2):
- BST2 (bone marrow stromal cell antigen 2): involved in, IEA
- TRIM15 (tripartite motif containing 15): involved in, IEA
